Gene set: trim28
Organism: Homo sapiens
Source: Harmonizome dataset GeneRIF Biological Term Annotations
Set type: biological term
Association: gene-biological term associations from literature-supported statements describing functions of genes
Measurement: association by literature curation
tripartite motif containing 28. The protein encoded by this gene mediates transcriptional control by interaction with the Kruppel-associated box repression domain found in many transcription factors. The protein localizes to the nucleus and is thought to associate with specific chromatin regions. The protein is a member of the tripartite motif family. This tripartite motif includes three zinc-binding domains, a RING, a B-box type 1 and a B-box type 2, and a coiled-coil region. [provided by RefSeq, Jul 2008] (NCBI Entrez Gene Database, 10155)

Genes (12):
TRIM7 SUMO2 MAPKAPK2 TRIM28 STAT3 NPM1 HDAC1 E2F3 IRF1 YBX1 E2F4 IRF7
